# antisocial personality disorder

Organism: Rattus norvegicus
Source: Alliance of Genome Resources disease annotations
Evidence codes: IEA electronic annotation

A personality disorder that involves a pervasive pattern of disregard for, and violation of, the rights of others that begins in childhood or early adolescence and continues into adulthood.

Associated genes (5):
- Abcb1a (ATP binding cassette subfamily B member 1A): implicated via orthology, IEA based on ABCB1 (Hsa)
- Abcb1b (ATP-binding cassette, sub-family B member 1B): implicated via orthology, IEA based on ABCB1 (Hsa)
- Cacng8 (calcium voltage-gated channel auxiliary subunit gamma 8): implicated via orthology, IEA based on Cacng8 (Mmu)
- Drd4 (dopamine receptor D4): implicated via orthology, IEA based on DRD4 (Hsa)
- Htr1b (5-hydroxytryptamine receptor 1B): implicated via orthology, IEA based on HTR1B (Hsa)

Identifier: DOID:10939
Synonyms: antisocial behavior; Antisocial Behavior Following Childhood Maltreatment, Susceptibility To; Antisocial Personalities; Antisocial Personality; Antisocial Personality Disorders; asocial personality
Parent terms: is a personality disorder
